Organism: Homo sapiens
Source: miEAA, GO Annotations indirect mature

microRNAs (28):
hsa-let-7c-3p, hsa-miR-1-3p, hsa-miR-152-3p, hsa-miR-2681-3p, hsa-miR-26b-5p, hsa-miR-27b-3p, hsa-miR-296-3p, hsa-miR-29a-3p, hsa-miR-29a-5p, hsa-miR-31-5p, hsa-miR-3177-5p, hsa-miR-335-5p, hsa-miR-3688-3p, hsa-miR-371a-3p, hsa-miR-372-3p, hsa-miR-373-3p, hsa-miR-4292, hsa-miR-4308, hsa-miR-4704-3p, hsa-miR-490-5p, hsa-miR-493-3p, hsa-miR-501-5p, hsa-miR-5093, hsa-miR-511-3p, hsa-miR-605-5p,
hsa-miR-6791-5p, hsa-miR-7152-3p, hsa-miR-9-5p

microRNA set: synapse pruning (GO:0098883)
